# GATAD2B (GATA zinc finger domain containing 2B) (part 4 of 4)

Organism: Homo sapiens
Source: TFLink, small- and large-scale evidence

Targets, continued:
ZNF839, GRN, NR2F1, COG4, CDC25C, TMEM126A, CAMSAP3, KCTD12, ECT2, KIF22, AGBL5, CC2D1A, CAPSL, UBE2J2, GNL2, MSH2, NBAS, FLI1, JDP2, S100A2, MRPS5, NTPCR, ATG4B, SLC12A5, PIGX,
CD200, FHAD1, RIOX2, SVOP, MAP7D3, FBXW9, LYPLA2, WHRN, SPTLC3, PIK3CA, PCDHAC1, ATRNL1, MRPS9, RGS5, TP53TG5, WDR36, RETSAT, PHLPP1, CD24, KIFAP3, ZIK1, NUP160, FDXR, SPATA24, HOXC13,
TPH2, CHST10, KIF3A, CDCP1, YJU2, ATXN2L, RPS27, SLAMF8, ALDH1L1, ARF6, PNISR, MESD, BNIP2, BRI3BP, TRABD2A, PDHA1, MGST1, DUS3L, ITFG2, HTATIP2, FHIP1B, RCC1, MFSD2B, POLD1, ADCK5,
DRD4, OIP5, MAT2A, SLC11A2, ZCCHC7, LRR1, TRPC1, BRIP1, GSTO1, CYB561A3, KIAA1755, ERP27, TBX3, IGLV3-12, RNF224, NCBP3, SEPTIN2, RNF126, SLC49A4, KXD1, GOLGA1, PAAF1, ACSM3, SCUBE2, TIMM23B,
MOGAT2, CDK3, PSMA5, NEUROG2, CYP4A11, KHDRBS3, MMAA, ZNF567, MRPL28, RNF215, TYW1, METTL2A, ARRDC4, ESYT1, ZNF710, RPGRIP1, SEMA4C, PIH1D1, TSPO, CEP295, RBM4, RIPOR1, ST6GALNAC4, CDCA5, PIK3R3,
ELF3, PAX5, LGALS8, VPS37D, PNMA1, ZNF594, ADAM18, BRAT1, PLEKHG4, NFRKB, TTC21A, ARVCF, P4HTM, NETO2, RPRD2, DR1, LAMA4, MCUR1, ECPAS, TMEM203, BAG6, UBE2M, MUC4, L3HYPDH, CTDSP2,
SMO, TBX10, NFYA, KCTD11, C5orf46, TVP23B, MLPH, MAP3K7CL, ALDH3A2, DVL3, TXNDC12, STXBP5, HTR7, VPS18, EPHA7, MAFB, SEC23A, SNX11, ZBTB49, INO80E, DOCK9, SMARCB1, RPUSD1, PTGES, ESPN,
IPO5, GRWD1, CRADD, PDLIM4, GUCD1, TRAPPC1, MYO1D, TRAK2, SH3BP1, LIPE, KAT7, ZNF219, RPP21, IKZF1, ZNF276, TLE5, EXD1, ZNF275, USP25, PRKD2, RPL18, MAFK, TRAM1L1, ALCAM, MAGEC1,
FBXL12, TTK, PAICS, TPBGL, RFT1, PISD, DDB2, PDCD4, UBE3B, FBXO10, ARHGAP5, PRSS16, ANXA11, SUN2, CLEC2D, TMEM43, HMGB1, METTL6, CNTNAP1, DPH7, LRRC36, MCM10, LAMA5, DBX2, NUDT8,
PARL, SHISA4, DRC1, RGCC, PILRB, TMEM70, TP53INP2, WDFY4, SYCE2, MAIP1, CCDC34, DLX2, TMEM208, ELMO3, EPB42, RNF40, FZD4, ZNF420, MRPL22, ATP8A2, REPIN1, ST6GALNAC2, HTATSF1, EIF2A, TMEM132B,
SEC22C, ENTREP2, CHRDL1, GRAMD1A, COX7A2L, MGAT1, TFAP2C, MAP1LC3B, CD2AP, PFN1, ELOVL3, OSCP1, VPS53, RPS23, TMEM71, TRIP11, NR2F2, ARHGEF7, KCTD21, SPTAN1, CLHC1, RGS10, ARID5B, PPP1R1B, TBX2,
PTGIR, SACM1L, RFWD3, ZNF789, RABL3, UBE2Q2, PLXND1, VMA12, JMJD7, IL6R, NIPA1, PSD4, PHLDA2, LY6K, CHCHD3, SNTG2, TKFC, TYSND1, GSDME, MTM1, WWOX, ATP6V0A2, SULT2B1, HECTD1, MSRB2,
VHL, PID1, RRAS, ADAMTS1, ZNF488, CHMP1A, ABRAXAS1, MRPS15, ZNF438, B3GAT2, CIAPIN1, HECW2, SHISAL1, BTG1, MIGA2, CHRNA5, HSPA1B, EPS8L3, PSMA4, WBP2, CCR2, MORN2, RABGEF1, HOXC10, TOMM40,
BCL2L1, ZNF484, PRLR, TTF1, RXYLT1, GOLPH3, KAZN, AP5Z1, FKBP8, DKK2, PRXL2C, AGAP3, ADCY4, MIMS1, PLXNA1, RANBP3, POLD3, PSMA8, CRMP1, IFT74, XPO6, ZNF860, COBLL1, AARSD1, ZFAND2A,
IRX2-DT, DTD1, POU3F1, ERBIN, MORF4L1, DNASE1, NBN, TP53I11, ZNF721, ABHD10, PIH1D2, SMKR1, MON2, ATP6V1F, TIMELESS, VPS33A, MTF2, SUMO3, RNF130, EFL1, LY6E, CHI3L2, CHRM3, TCEAL9, MFN2,
SOX21, WDR38, TLL1, NEMP1, PCDH19, FBXL4, SLC43A2, HNRNPA0, HNMT, NGRN, ELK1, SORBS1, MSN, ZNF75D, DLG1, ABL1, NHERF2, RPS3, BAK1, ANXA5, AQP9, SLC25A15, WNT9A, GPSM3, EXOSC2,
CNOT2, ADARB1, NPNT, NBEAL1, AKR1A1, G6PC3, EFNA4, KYAT1, JARID2, PNPLA4, ANG, LIN37, RPN1, BABAM2, RGS3, POLE3, NALF2, STXBP2, XIAP, THTPA, UBA5, ARHGEF39, ETV5, ZSWIM6, GINS4,
PRR4, LRRC32, HNRNPUL2-BSCL2, AGAP1, JAK3, MORN4, PPP4R3A, COA7, ENTREP1, FUCA2, GTF2H5, TMEM179, PLEKHH1, UHRF1, ANKRD18B, AOX1, TMEM18, LEPROT, LAMA3, CRCP, COPS4, TSPAN5, NAA40, PIM3, ST3GAL6,
NOMO3, ADGRF4, RRAD, KCNQ1, BRINP2, RAB5C, CEP85, EIF2S1, GFRA2, HRK, ZNF12, ACAP3, RAB11A, PNRC2, CD84, GABPB2, WDFY1, BEGAIN, DNAJB11, FAM47E, CACYBP, ARAP1, MAP2K7, BCL6B, ZNF37A,
GADD45B, NTAN1, FOXJ1, DRC8, DYDC2, SMIM19, TMEM128, FOXD4L1, TNIK, UBB, ACSS2, IFI27L1, ZBTB4, GIN1, MEIOB, IFI30, THNSL1, PLCXD1, ZNF236, TMEM158, DDOST, NEURL1, PPIC, COL7A1, SRRM1,
FCMR, PTER, PLEKHM3, SELENOW, CCDC83, CENPV, CASD1, ARHGAP28, ZNF35, RNFT1, RTL8C, STK36, SEPSECS, HELB, EEF1AKMT1, ST13, THAP12, BZW2, DPCD, RAB37, CACNA2D1, MBOAT7, GPCPD1, PSMC5, KLHDC10,
CD79B, RABGGTA, TREX1, RNF13, MMUT, MRPL43, WHR1, ACTR3C, BSCL2, PTPRK, ITCH, YIF1A, SLC35F5, RNF138, GTF2F1, MGAM, NDUFAF6, ASB7, EIF4A1, TEX56P, SLCO2B1, MAEL, CRYZL1, HIKESHI, DUSP1,
ZNF287, SLC31A2, ERF, TLCD2, ZNF546, OGFOD3, TBC1D22A, CXXC1, CCDC88A, FHL2, ATG4D, CCDC110, AGL, FOXO6, FYB1, STK10, SCAND1, ELOVL4, ADK, PSEN1, SPMAP2L, ARMH3, ANXA2R, FAM117B, TPST1,
ALPL, ZNF600, PDE6B, FSIP1, CKAP2, DLL3, TCP11L2, TUBE1, FOXRED1, TUBB4B, POLE4, GPR176, TMEM263, CFAP300, RCL1, PYURF, TMEM109, SYNE2, KLHL26, PRKAR2A, CDC50B, RUFY4, EAPP, TLCD4, INTS7,
DDX31, SH2D3A, DLL1, ZNF79, ZNF516, WIPF2, VPS50, HOXB8, PLCD3, PLEC, PDGFC, WDR6, TMEM51, RAB23, STK32B, GGT7, RCOR1, SLC25A40, RHEB, ZNF513, BLM, MPHOSPH8, DACT3, DHX8, BICRAL,
PEA15, PIGK, OSTM1, ZNRF3, TUBB, TRA2B, HMCN2, N4BP2L2, SLC2A3, TUBB3, CYTH2, PI3, TPD52L1, SCAPER, KRTCAP2, PTCD2, TUBA1C, MKRN2, ITSN2, SPAG6, ARHGAP11B, PROSER3, LSM12, USP11, COL6A1,
GP1BA, AK6, FBN1, VSIR, CCDC57, THOC2, CORO7, NF1, OAF, NDUFS4, CSKMT, FUZ, SKA3, ID2, NUP85, LGMN, RAPSN, EDC4, EZH1, MAP3K21, KIAA1191, LRPAP1, AFAP1L2, SYN1, ABCB7,
ERI2, CRNKL1, SNX22, CCDC43, ROBO3, ZNF628, TPCN2, UTP25, RECK, PEX3, ERC1, SNRK, SARS1, ZDHHC11, NPC2, KCNK12, GBE1, PPP3R1, CCDC148, STK33, PRDX1, ANXA9, JAKMIP1, HTR6, SLC25A16,
DISP1, ELK4, LRRFIP1, BRD7, IRAK2, LPCAT1, PLCB3, BCS1L, DDIT4, WSCD2, BORCS8, XKR8, MAMSTR, IGLV1-40, PITX1, EXOC7, CDC45, ATXN1L, DAPK3, BNIP3L, SBDS, QARS1, WIPI2, CEP15, UGT2B7,
BCL11B, RBM26, ACLY, GPRC5A, VEZF1, HSPB2-C11orf52, SNAPC2, POC1B, TACR1, ATP2A1, USP15, COX17, EN2, ALS2CL, ATF4, TMEM130, TC2N, HMMR, ZDHHC13, VLDLR, TNFRSF10B, SEPTIN10, FCRL5, FAM209A, DCAF11,
SEPHS2, ADAM33, RHOJ, ZBED3, HLA-DMA, SLC40A1, PLEKHG5, TLCD4-RWDD3, RIN1, SLC38A12, ACD, HESX1, CHSY3, NOL6, ZFHX4, FBXO15, XKR5, SPA17, CISD3, ZNF875, STX1A, ZNF136, SLC25A45, MTIF3, NRM,
PHYH, ZNF609, FMOD, TPM2, RPS12, MYRF, NES, R3HCC1, FAM182B, SPECC1, CMIP, KIDINS220, DTD2, CABLES2, TTLL9, TMEM65, KYNU, BTN3A2, HNRNPDL, CEP350, TDG, CFAP263, ECHDC3, NCBP2, NFASC,
CYB561, ACOT9, IGFLR1, LACC1, RIMKLA, ZXDC, PYGM, PPP4R3B, SDR39U1, ERGIC2, PEX6, PSMC3IP, FRMPD4, PROB1, C16orf95, ADGRB3, RDH11, TMEM60, FGF1, PARP8, RFX4, MAPRE3, GSR, B4GALT7, MRPS6,
FNDC3B, MMP15, DOCK11, RYBP, MCFD2, HAMP, HNRNPA1, RAC1, SNAI3, C1orf122, ZBTB8B, AMOTL1, KLF15, FAM107B, LPAR2, IKBKB, TRPV1, ABHD6, ANAPC7, FAM135B, MROH8, LRRC37A3, MXD3, PIR, PHETA1,
KIF23, TCEANC, PSMD11, RNF149, POLG2, PPIL4, WASHC2A, AHCYL1, ADAMTS14, ZNF816, SLC13A3, GPRC5D, DPY19L4, EEF1D, PARS2, IVNS1ABP, S100A3, CCNE1, SEL1L2, VPS39, PLEKHA1, ENAH, ST3GAL4, ISLR2, SNAP25,
RPS20, SACS, SEZ6L2, CFAP97, GAK, NRIP3, TAF2, MASTL, AREG, RUBCN, PGM5, BCL2L2, PRSS12, B4GAT1, SLAIN2, IL21R, STPG1, DNTTIP1, SDR16C5, MBOAT2, FEN1, CATSPERE, WRAP73, NEIL1, PRKCH,
SLC35E4, CACNA2D2, AKT1, R3HDM4, NIPA2, JKAMP, CEPT1, MORC2, DSTYK, NRP1, NELFB, PAQR4, HDAC11, CASP7, SRPRB, UBE2T, VRTN, FZD10, SELENOM, YTHDF1, GMIP, CHID1, XPO4, LIN52, HSPG2,
C10orf62, RAPGEF4, TMEM184C, RGPD8, IARS2, CCN3, AURKB, KPNA6, RTN2, TM9SF1, ITM2C, CCBE1, NEDD1, ABCC12, RCN1, ABTB1, CAPN7, BNIPL, MLYCD, EEF1AKMT2, MEN1, PLK2, INTS8, PAIP1, UQCC3,
ITGA6, BCL7C, GNAQ, BICDL2, PRKCZ, USPL1, NEU1, SHLD2, NME7, C1orf74, SUCLG1, IGFBP3, MGAT5, IFRD1, IGHMBP2, RWDD3, PRR11, RBM12, EPHA6, VAT1, CASP14, TRAV40, DCBLD2, PHIP, TMEM170A,
ZBTB21, SH2B3, SMTNL2, TACO1, ILDR1, COQ10B, LRRC42, FAM76A, KCNJ5-AS1, EIF4A2, TMEM106B, PRR5-ARHGAP8, PURB, ZNF468, ZNF200, S1PR4, FNDC3A, PREPL, MGAT4A, MYLK, ZNF696, NRG1, TNFSF4, GPR162, ZNF718,
FIRRM, TRIM41, TST, POLR2J3, HIBADH, GABRB3, ECH1, SPMIP6, YPEL3, PARP3, PNPLA3, EEPD1, BTN2A1, YWHAQ, BNIP1, KCTD17, IPO13, LRRC45, CBR3, ZNF106, PITPNM3, PEPD, RAP2A, MKNK2, COA4,
RUMY1, PGP, DENND1A, RCAN3, ADPRM, DENND3, KRT27, ZNF519, CRHR1, RELT, IER3IP1, ATP8B2, TAF4B, USP13, P2RY2, SLC71A1, RNF144B, SNN, PGM2L1, ENPP3, TMEM167B, OPLAH, GSS, CELF3, SYTL1,
SIK2, TM7SF2, ARHGAP33, ADGRG1, ANTKMT, APIP, MAGIX, GRSF1, GPR156, TVP23C, KMT5B, SPATA7, CFAP69, MEMO1, PAQR9, GRK2, SLC44A2, RAMAC, TLNRD1, PCDHGC3, ZCWPW2, C19orf12, NEK3, FRMD3, EID2,
MARCHF6, RIC1, ZNG1E, RASA3, NIPAL4, BBS10, POP1, FBXO2, KDM4C, MFN1, CDC27, MAD2L2, WDR93, SACK1A, IGFBP6, PGM3, CDHR3, AVL9, SLC39A14, LHX3, MYCL, ZBTB25, RCC1L, GNLY, PTPRN,
UMPS, NXPH2, PLEKHM1, TOB2, FOLR1, LNX1, DHRS4L2, SLC9A2, STRBP, GABRE, TOP2A, CDK6, MEF2A, GPD1L, CCDC196, WDCP, TBC1D4, GAS1, TMEM165, TTC39C, KLHL25, KRT39, CTSA, IMMP1L, DGAT2,
ATP5MC1, UBE2S, CEP192, CTTN, OPN3, MGA, UBE2Q1, ZIC1, KLHL11, ATP2B4, FBXO46, SMCO4, CCT8, GGH, ONECUT1, KIF26B, CCDC163, PCLAF, ATP5F1C, ZNF569, IMP3, SELENBP1, OLFML2B, FNTA, YIF1B,
SCN3B, CELF2, FES, IL38, LSAMP, PPP6R1, IP6K1, GMEB2, MROH5, TAF15, SLC29A4, COL6A2, RFPL2, MTHFD1, TRIM24, NUFIP1, SMURF2, RAG1, HORMAD1, ZFP28, SELENOS, BRD3OS, BDNF, SP3, ZPBP2,
MMS19, COX14, PGAP3, CDK11B, TMEM185A, SLC12A7, OTUD6B, CHL1, NPR1, CCNQ, GEMIN5, BAHCC1, TMEM59L, CACFD1, GOSR1, TSPAN14, ACVR2B, TDRD3, TAF7L, RAP2B, NMD3, DHRS7, CCDC175, CEP170, UNC119,
FHL3, SPX, SPTLC2, SLC25A25, TRMT5, RTN4, NIF3L1, TRAV12-2, RRM2B, CITED1, DESI1, GFAP, C8G, VMP1, TFG, FSD1, FTSJ3, PRKCE, CENPM, VAPB, SERINC2, HACL2, SMAD3, SMG5, DDX10,
GRPR, DCTPP1, SETD1B, XKR7, ASZ1, PTBP3, MRPL42, TIMM21, MDGA2, BAZ2A, VGLL1, DOCK6, TRIT1, FBXO45, AGER, OPRL1, PTP4A2, TMEM91, SMIM7, TTC17, YAE1, C2orf68, TPP1, CCNE2, THSD7A,
ZNF135, SMIM1, CDH5, RAD54B, RP1, CENPH, ADORA1, GSPT1, F12, BET1, YARS1, COMT, ATP2A3, SLC9A5, ATP6V1C2, PIK3R2, ADAMTS15, PLS3, EMID1, ATG14, FAT4, CA8, MMADHC, ARSG, CNKSR2,
HERC4, MRPL39, THEM4, GHDC, KANSL1, MTOR, ZC3H7A, RASD2, CLDN11, PHOX2A, MRPL24, NEDD8, GGPS1, NR2E3, SHOX2, PIGM, PBX2, RLN2, GRID2IP, FAM76B, AGK, BEND5, CLPTM1L, HLF, TLX1,
JUN, ZNF281, TLN1, TM2D2, FOXD1, CILP2, BCAR3, FCHO2, RNF227, SCAMP4, DSCC1, CDK20, SPPL2C, SLC38A1, TAF4, SEC14L2, CNP, MPPED2, ZNF639, PSG8, WDFY3, TOR4A, GPS1, IQANK1, FXYD3,
BAP18, AGPAT3, FBXL20, ADAP1, NACC2, KLC1, ANKK1, MICALL1, ELF4, AUP1, YJEFN3, ARIH1, CES3, NHERF1, TCF15, PHC1, MSMO1, RHOBTB2, DEDD, FMNL1, NDUFB5, ZNF777, KPNA3, SHANK3, MEX3A,
MAPKBP1, NDUFS7, UBOX5, LIG1, ZNF20, TRIR, CDK8, CCN2, EPS8, SLC25A38, ABLIM2, ADAM9, KAZALD1, DYNC1LI2, ITIH5, POU2F1, GFPT2, PRKACA, DGKD, COX20, RNPEPL1, TFB1M, NT5C3B, BAAT, ADAMTS13,
MID2, ALDOA, ABLIM3, WNT7A, GSX1, RASL10A, ITGB5, ALKBH1, PLIN3, UBE3C, RTN4RL1, SCAMP1, SHISA2, SH2B2, MEPCE, TBL3, CD83, RBBP8, TECPR1, KLHL24, NHP2, GPN3, C11orf24, HJURP, UGT3A2,
MTFR1L, PIGQ, TSPAN13, NOTUM, COL9A1, CHRNB1, CHRNA3, SPEF1, PGF, B4GALT5, FLAD1, PRDM16, TRADD, UQCRH, DCLK2, GPM6B, HPRT1, GID4, NTAQ1, CATIP, GLB1L, SLC25A20, EDN2, INO80C, MBOAT1,
XKR9, SGSH, METTL17, DYNLT2B, IGFL2, XKRX, SCCPDH, EMC6, UTP20, PYGO2, MME, COMMD5, MOB3B, CNGA3, ACBD5, MTMR3, DPH1, HDDC3, LAT2, CDC42, PPP1R15B, CHRNB4, SCLT1, SLC4A3, RUSF1,
TRIM37, MORN1, NUFIP2, HSD17B11, ATP5MC3, SLC30A7, RPS25, PSPC1, UBXN7, PNKP, DHRS11, ILRUN, CCAR2, BTBD9, DDX5, DUT, PRIMPOL, HOMER3, MTHFR, ZNF746, EP400P1, DLK2, FCHSD1, MTMR10, NDUFB7,
NLGN4X, LRRFIP2, SLC35G6, XDH, TRMT1, RPF2, BLTP3A, GRB10, CLTB, ERO1A, SEMA3G, C20orf203, TRIM47, RAD21L1, RNF31, TAS2R14, FAM178B, C19orf25, CNBD2, EYA2, ZNF793, TMEM256-PLSCR3, DUSP16, IFIH1, MAOB,
TMCC1, ZNF814, RAB10, IFT80, UACA, M6PR, RASL11B, PSMA2, PLA2G4C, ACTR1B, PIP4K2B, HNRNPD, FOXK2, CCNB1, BMF, KATNA1, AKR1C3, IQGAP1, SPTSSA, PSME3IP1, SIX5, OSM, TMTC3, KHDC4, TCF7,
ZNF787, CAMK2G, PTCH1, CREG2, WIPF3, XRCC3, STAC2, TPRG1L, ZNF587B, ITGB1, RNASEH2A, ABCB9, DBF4, CRLS1, CDK5RAP2, QDPR, SMARCA5, EDEM1, SUMO1, ZNF799, PWWP3A, TMEM179B, JMJD8, TROAP, PEF1,
CD3E, GFY, GEMIN8, THAP4, CTDSP1, JADE2, CHPF, USP39, TEAD1, OTULIN, SLC60A2, TBK1, ZDHHC23, THUMPD2, ANKRD18A, AIG1, TRIM59, NUP98, IZUMO4, BTBD10, ZDHHC6, MAGEF1, NPHP1, EPS8L2, CREB3,
CNOT3, EXO1, RBM33, P3H3, PPP1R2, TP53BP1, TUBAL3, PDE9A, ANKUB1, NEB, GTF2F2, MKLN1, FAHD1, GMNC, TMX4, TAF9, PCSK5, MMP2, NUTM1, PPP6R3, KANK3, A3GALT2, ANP32B, RNF121, FAM187A,
SMAD5, ATP5PD, LCA5, NFE2L1, USP35, MAPK1, SPMIP8, SLC38A3, UBXN1, KCNF1, ABCD1, PRPSAP2, PUDP, ZNF724, RPS6KA6, AKIP1, ARMC6, ERCC3, CELF1, KDM5A, ZFP69, COQ9, PKD1L2, EMP2, HEPACAM2,
TRAF3, NEURL2, SGCE, ZNF343, IL22RA2, REST, ZNF217, MIA3, SCLY, NDUFAF4, GYS1, MGME1, PCNX1, ERBB3, GJD2, SPC24, ZNF638, GDPD1, TEX264, TTC9C, DGKH, MTHFSD, HLA-C, CPNE4, DENND6B,
POLD4, HOXA13, ABT1, CLCN5, OR10J5, ZNF512, KIF4A, DLC1, TMEM54, ERCC1, SKI, KCNK13, BAD, ATG4C, ARL14, C11orf65, ZNF780B, SLC25A37, ARB2A, CTSD, CTNNAL1, CD22, MTHFD1L, SGTA, ASB8,
TESK2, PPFIA3, ACADM, KIAA0586, GDF6, FOXN4, ERG, DEXI, ZNF267, SIGIRR, CIRBP, AEN, DENR, SVIP, BUD23, GATD1, RRP7A, ENTPD5, USF3, FARS2, UGDH, UBE4B, CCDC126, MAPK3, RPL35A,
HAGH, LUZP2, PTPRZ1, DTWD2, NFATC4, CUL9, STIMATE, PERM1, DNAJC4, DPP9, MTX3, CCZ1, LHX6, OTUD1, SYAP1, FBRS, SSMEM1, DZIP3, RASGRP1, ABCF2, OTUD3, MT-CO2, C2, BLOC1S3, MTRF1L,
EPCAM, PDZD2, CPSF4, RASSF1, USP48, CBX6, ARMC3, HDGF, CSNK1E, STMND1, TEX38, RWDD1, PAQR8, HCRTR2, ZDHHC5, EPG5, TBXAS1, CA11, SMIM43, POLR2J2, ELP4, SLC25A13, GTF2IRD1, IFT52, TMT1A,
VMAC, RIOK1, TBC1D15, FCER2, QKI, ABCA2, RASA2, RUNX1, FAM86C1P, MYDGF, BCAS4, BRAF, XKR6, PGPEP1, ATRAID, ALKBH8, MGST2, DHX30, DNAJC8, CTPS1, ACOT11, DENND11, UBE2V2, GCFC2, IFNGR2,
PRRC2B, ANKS1B, EPB41L2, TXLNB, FGF9, BPNT2, CACNA1G, NUP93, MATN3, CNTNAP5, MLH1, PELP1, ADAMTS5, ANKRD12, MTCL2, SPRING, GAPDH, CCDC7, ADHFE1, AARD, EEF2KMT, TMBIM6, NBEAL2, MT-CO3, CYB561D1,
RILPL2, METRN, PNPLA2, NICN1, BBS2, BCOR, CASZ1, C17orf75, SLC35D4, METTL21A, KCNQ4, CEP131, SEC23IP, IL31RA, SELENOH, FBXL7, CALD1, WDR5, LRRIQ3, CDC16, MELK, PARD3, EME1, AMZ2, MRPS33,
ARL3, CFAP99, SYNPO, ASH1L, FAM169BP, FAM241A, KIFC3, FBXL9P, NUMA1, ZNF254, PSRC1, BRMS1, PRKAG2, SHPRH, GRM2, HRCT1, H1-1, TIMM10, PDXK, TRAF3IP2, CLBA1, PMPCB, CFAP70, COX18, MMP24OS,
SNX17, OXTR, RLN1, SPRED1, ANKRD20A2P, GET4, C1orf53, MGARP, ZFPL1, UVRAG, NEK10, TUBB6, SLC7A8, TGS1, CBX5, ARPC1B, FAM20B, TM4SF4, ADAM10, HMGCLL1, CDK19, CSMD3, ABTB3, PROC, LIG3,
ADRA1A, RNF167, TEPSIN, ZNF101, USP24, CPEB4, COPB1, ATP6AP1L, FECH, TMEM243, ZNF629, PTPRG, OR2J3, ZFP30, ZNF76, TMEM250, TMEM266, ADCY6, GPI, MAGOH, TMEM62, GKN1, RBP5, MUC20, NSMCE1,
UNC119B, SLC7A11, DLG5, AK8, PTPN1, RAD18, STXBP6, TP53RK, ARHGEF10L, DHFR, WDR27, YIPF5, CHAMP1, VAC14, LRSAM1, SORD, SKP2, TCF7L2, H2AC4, WNT11, CDPF1, EWSR1, HAUS2, SAP25, SSH3,
BAG4, IRF2, ENDOG, ABHD13, ZNF304, NAGLU, TUBGCP4, MLX, MEIS3, GRHL2, CPSF1, TTC39A, BACH2, MEGF6, RAB1B, ETV1, TMUB1, CT83, PTBP2, SGTB, PLCH2, ADIPOQ, CPNE1, SPRY1, METTL3,
ENOPH1, MERTK, GSTCD, CDK2AP2, LY6G5C, ZIC2, SAP30L, BARHL1, HIF3A, GABRP, PCDH18, ZNF121, FAM219B, DGUOK, TSTD2, CA2, NTRK2, MYL11, POU3F3, SASS6, RAD23A, PHF1, ZBTB20, ZNF627, RIMOC1,
TMEM41A, EGFL8, ARIH2, ST6GALNAC3, FLVCR1, WSCD1, ZNF750, ATG16L2, KANK2, ZBTB33, SCD, RPL22, IGLV1-44, ZSCAN9, FBF1, EDARADD, MPPE1, DNAJC21, ABHD16A, MRFAP1, SNX31, ARPP19, WLS, PDE4DIP, ATP6V0C,
XRRA1, NSFL1C, ROR1, AP5S1, PSMG4, MRO, ARHGAP44, CPNE2, DNAJC16, TTC9, PICALM, FAM186B, APLP1, SLC33A1, TMEM134, SECISBP2, CCDC77, MELTF, SUZ12, PPIL2, MDH1B, IL17REL, DTNA, WWC1, SYNGR2,
RNF166, CCNL2, RBM15, TEX14, PPT1, MOG, EIF3L, TP73, CD36, CPA2, COPG1, TRIB1, PRKACB, MAGED1, ARID1B, MEX3B, SRSF10, ZNF410, SERINC1, C7orf25, PLXDC1, CHD2, LNX2, STAT1, USF2,
CAPN12, UBE2L5, FZD6, ZNF558, ECD, AXDND1, LAMB3, FRMD5, PURA, XPO7, SRSF9, SNX14, DYNLT1, TATDN3, ARF1, HES7, METTL4, CYB5A, PTPRA, SYNRG, TCEA2, NCOA3, DIS3L, PRUNE2, ATP6AP1,
TLCD1, DYNC1I2, ZNFX1, CPNE3, THY1, ACE, FKBP11, SLC43A1, COL5A1, BRIX1, BCKDK, TRDMT1, SLC39A8, NUDT3, HMCES, DYNC2I1, BRSK2, MGP, TDRD12, LUC7L3, EOMES, HDHD5, TRMT112, CCDC102A, DHRS13,
TMEM168, BANP, SUPT16H, TRIP6, ITGAX, TTC28, CIT, HRAS, ARHGAP24, ZFAND4, ADRA1D, MIF, PRDM4, F3, ZSCAN25, FAM32A, DNAJC5B, NSUN4, TMEM101, PKIB, LRRC61, MBP, MRPL30, DAAM1, ZC3H10,
MRS2, EXD3, SLC4A2, FER1L5, PRKCB, SLC35A5, RTN3, ZNF624, ISCA1, PRSS8, MRPL17, SEMA4G, NPRL3, MRRF, SH3PXD2B, INSYN1, KLK2, ZNF117, FANK1, CHEK2, MAL, ZNF575, CCDC107, MB21D2, APOL2,
TMEM201, STK26, MAP2K5, PSD, ASPH, CAMSAP2, SERINC5, IMPA1, MSANTD3, SMIM5, COPS3, TTLL12, PRF1, COL4A2, RMDN2, CD59, SH3PXD2A, CDK5RAP1, SMARCD2, SEPTIN3, DSP, CDC14A, LYRM4, C1QTNF6, SLC8A2,
BRCA2, LZTS2, BRPF3, TEX44, ARNT, PFN4, KLHL2, LLGL1, TTC7B, WBP4, TEX55, INHBB, C1orf35, PYGL, MYG1, RPL18A, VBP1, HERC1, FTH1, SLC66A1LP, HEBP2, GABPB1, WDR24, RPLP0, GMFG,
LEKR1, AGR2, CD164, L2HGDH, NCKAP1, CYC1, PPEF1, PTGER2, SCG2, GALNT9, MARS2, ALPG, PFAS, SYT9, BMAL2, BCAP29, PSAP, GADD45G, DEK, EIF4G2, PATJ, MAPK9, MRPL1, GORAB, SDSL,
KCNC4, LAMTOR2, PHF20, MAML2, CST9, KIF13A, C17orf113, AIMP1, CBX3, ZNF74, GPSM1, RIMKLB, TFDP2, POLM, CNOT9, INPP5F, SSTR5, FAM3C, DAAM2, JUP, FOXP4, PTPN13, LRCH3, PABPN1, SLC30A4,
NRCAM, RECQL5, CHCHD1, HDDC2, ACBD7, LYPD5, GNG4, ETV3, ACTN1, CFAP58, MSL2, FGGY, ABL2, ARHGEF38, BAIAP3, RPL13, RSRC1, SUV39H1, KATNIP, RTBDN, NIBAN1, INTS14, DCAF6, MOSPD3, RFC1,
ACTR8, GGTLC2, PARP4, SALL2, NKPD1, ATXN7L3B, CENPP, URGCP, RABIF, FNDC7, SENP2, KRTAP2-3, PRPF38A, GCLC, DDX52, ZZEF1, GSDMB, SDF2, ZNF544, CASKIN2, DYRK4, APOOL, ARHGEF9, PPP2R2C, FAM171A1,
MCF2L2, LDHA, RBKS, FGFR2, ABCC5, E2F3, ZNF202, TRAPPC5, KCNH6, GLUL, TMEM132E, WDR77, BRD9, PPP1R12B, ISM2, UBE2O, PPP1R16A, GMPR, ARID4A, IKZF2, ST6GAL1, GTF2E1, SCRN2, MYH10, NDUFA2,
CRIPT, RHCE, PDE6D, ZNF449, ALKBH5, FANCC, CTSF, VASP, BTRC, MOB1A, IGSF23, INPP4A, IVL, C1GALT1C1, CHRNE, MEIOC, ZBTB37, USP3, ZNF662, VAV2, SHLD1, ENO3, IPO11, KITLG, OSBPL10,
ORC6, TCAF1, SLC71A2, SLC25A27, FCGRT, CTSC, REG4, MANEAL, P2RY11, NSL1, LINGO1, GYG2, GTPBP4, TNIP1, FAM50A, ERGIC3, MYO6, PUM3, LRRC59, FBXO33, ZNF644, UCK2, TNFSF13, ABCB10, PYROXD1,
UFD1, TMC8, ZNF143, EHD2, ACVR1B, CCDC85C, CHKB, KRT5, TMEM265, LCNL1, CYSTM1, NEIL2, UBE2K, TATDN2, SSBP3, BBS5, SLC2A13, CEBPB, S1PR5, ANO7, TMEM125, SLC29A2, DIP2A, VTI1A, CNPY2,
MAD2L1, PYM1, SH2D3C, COMMD3, CHAT, SUPT4H1, ASTE1, ZMAT3, ZMYM1, IFT25, USP28, STAT4, ELAPOR1, CCDC157, CRYGN, GPHRB, TMED3, UROD, DNM1, TRIM44, MOXD1, PAPOLA, HSPA2, IL18, SP2,
GALNT7, DRC3, SETDB2, GAL3ST3, GNG7, KRIT1, PLOD3, HARS1, KLHL9, HAX1, TMOD3, IGF2BP3, TAX1BP1, RTTN, C19orf44, SNRNP40, PA2G4, ZNF232, CCNDBP1, CELSR1, TBC1D7, SNU13, NEUROG1, SPATA16, TBC1D30,
ADGRL1, MFSD6, LIN7C, MGAT4B, CRABP2, SPATA32, MT-ATP6, FADS2, NRP2, HSPA1L, EHMT1, ZNF84, ACAA2, KDM5B, FAM114A1, USP12, STEAP3, ANKHD1, ARHGAP12, SMPD2, ATAD3C, GUCY2C, G3BP1, PAN3, MVK,
CNR1, DBF4B, VWDE, NCBP1, FAM204A, NUP210L, PIK3CD, SH3BP2, SYNJ2BP, DESI2, PSMA7, MAP3K14, FAM131C, ZPR1, SETD7, UBTF, ATP1A3, MAP3K12, CHMP7, HAGHL, ZNF189, SLC39A9, NOS1AP, PTP4A3, TUBGCP3,
GNAS, CEP250, HPN, SLC9B2, SNX16, URB2, LRP5L, ZCCHC8, LMF2, AQP11, C8orf58, MEF2D, RIOK2, TBC1D31, MAPK7, CASP2, RDX, KRABD4, VDAC3, PRR5L, SYNJ2BP-COX16, MDM4, KBTBD4, TCF7L1, CGGBP1,
CCDC178, SERP1, SPACA7, FYTTD1, SLC16A1, STEAP1B, NAPB, ANKRD42, TRIM5, TPI1, MAP2K1, CDK13, RERG, DIO3, SPATA1, MAB21L3, RELB, FBLN1, LOC400499, DEGS1, NLN, WDR76, RALBP1, PHKA2, POLE,
THBS3, ACAT2, DNAJC13, KCNIP1, LRRC20, RPL22L1, ATXN7L3, POLR1B, ZNF446, OVOL1, SF3A2, CCDC88B, ITSN1, RPS6KA5, GORASP2, AP1S1, TLE4, ARL5B, PI4KB, FOXL1, FAM167B, PDHX, ALG6, KRT15, CFAP298,
GDF1, HHLA1, HSPB2, NOTCH1, RUFY1, TOLLIP, TIGD5, MYL6, PPP5D1P, CTHRC1, CIC, C1orf174, HELQ, HUS1, ASB9, STX16, AIDA, ILK, C14orf180, TMEM39B, CDC42BPB, SCIN, EIPR1, HECTD2, GSTP1,
TM7SF3, MYO1F, PIGS, RRP8, PKD2L2, NINJ1, SACK1H, MESP2, EFCAB13, FKBP1B, ZNF570, GOLGA5, DLX4, CCDC102B, CD9, HTR3A, SNUPN, NDFIP2, TMEM64, ARMC7, TCF12, F7, SAMM50, RETREG1, MSL1,
SOWAHC, ANKRD36B, TPMT, CP, PCGF3, ABCE1, BEX5, UBA1, CCT3, LIPT1, GALM, MAPK8IP2, AARS2, ZDHHC4, REPS1, CRIPAK, NGDN, RPL36A-HNRNPH2, ING1, PTDSS1, PDIA4, HMGA1, CCDC3, RASA1, ZNF28,
ABCC4, KRT2, LBH, KRTDAP, KATNAL1, PPL, PTPN9, CCNO, PALMD, XRN2, TMEM53, MBTPS1, TUT1, YTHDF3, MRPS21, GIT2, TTLL13, H2AZ2, CHIC1, ZSCAN20, MT1G, PTK7, SYDE1, PCED1B, NPTX2,
GTF2H4, C4orf33, MYO1C, PLAU, DRAP1, SCAMP5, ARHGEF3, ZFP14, MRPS18B, LAPTM4A, SMPD3, ATP5F1D, SLC4A7, USP34, PTCD1, MOCS2, BCO1, ACVR1, TYRO3, YTHDF2, CXADR, CPSF2, BTK, CHD3, PLEKHO2,
GOLGA8B, CACNB4, TMEM187, EMSY, CYP27C1, SYK, ACAP2, CARS1, TBCEL, POT1, DERPC, FHL1, COX5A, KATNBL1, SAXO1, NR4A2, SNRNP25, KIF2C, MBD4, ZNF354C, TP53BP2, CASTOR1, IGF2, IL17RA, ZNF587,
NOD1, SDHAF4, UGCG, CCDC187, PRMT9, C11orf68, TREX2, ZNF17, CLSTN3, CASTOR3P, G6PD, SLC48A1, ZCRB1, EIF1AD, MSS51, IDH3G, ENTR1, EMC8, ANKRD1, GIPC2, MYL9, PMS2, ZNF592, OXSR1, THAP7,
GPR19, TBC1D9B, MBIP, NOX1, NLK, DST, TYW5, CDCA2, NUP58, ACCS, PTGR2, TSPAN4, EBF3, BPTF, FBXO21, ENC1, SIX3, TCP1, ZC3H11A, CAPN1, STX16-NPEPL1, MAPK8, PPP1R12C, CLK1, INAFM2,
SVOPL, SRCIN1, GMCL1, ADRA2A, UBQLN1, CREG1, EXOG, TRIOBP, ANKRD53, IGF2R, PRSS56, C1orf115, KNTC1, MCIDAS, EEF1AKMT3, SPATA2L, HSP90B1, SPAAR, ZNF500, IFRD2, BCAP31, ZNF85, VGLL2, TRAPPC13, RUBCNL,
CPEB3, PMS1, ALDH1B1, CD40, RUFY2, SAMD11, GNG2, DAB2IP, DHRS1, PRMT2IP, POP4, CCM2L, DUSP18, CTNNA3, TUT4, ZNF91, STX12, NDRG1, CABP1, FJX1, CWF19L1, PLBD2, ABCD3, ZMYND11, KAT6B,
MMP11, CABIN1, SMURF1, LIMS2, EIF3I, PRRC1, KLHL8, MCUB, ARFIP1, RPL6, PHF2, GDPGP1, PYGB, CYP20A1, SAP30BP, KRTAP4-11, STARD7, TMEM185B, SDF2L1, ASPNAT, NOM1, RGS9BP, JOSD2, SEM1, GHR,
ABCA10, DHRS3, SLC9A1, HNRNPM, LY6G5B, GLT8D1, TANC2, CYFIP1, DNAAF8, PRMT7, INHA, TYMS, NYNRIN, RBM28, NDUFAF3, AIP, EPHA1, PEX11G, EIF2B1, STRN, STAT6, CKAP5, AURKA, OBP2B, GPC4,
CCSER1, STRAP, CPTP, CGN, WDR31, GNPDA2, HIP1, ESRP2, POM121, NOPCHAP1, ZCCHC9, HERC3, HSPA12A, MRPL54, HIRA, MRPS17, LMNB2, USP8, DYNLL1, PSENEN, HEMK1, LRP11, TRMT6, TADA1, RBIS,
TRPV2, RDH16, IMMP2L, RASSF7, COMMD10, CROT, TRIM71, DELE1, C1QTNF4, DCBLD1, CBFA2T2, RPL10, RWDD4, SIPA1, SH2D2A, FRY, TPGS2, GINS3, TJAP1, RPS15, SLC39A5, IBTK, CAP2, NUAK1, MXRA8,
EIF2AK3, ZBTB38, ACACA, PLEK2, SIRT2, SMG6, HSPH1, ERFL, CENPE, ZNF610, RNF43, ZMAT5, KIAA1143, NTSR1, SF3B3, BTN2A2, PLPBP, MAJIN, CLIP1, RECQL4, TOX2, FPGS, NECAB1, KCMF1, S100A7A,
NUP42, GOLGA7B, GNB1, CCR5, ATP6V0E2, SREBF1, APCDD1L, RABAC1, COL10A1, ZNF414, TRIM27, SEMA3E, DUSP13B, KDM6B, TMEM220, ASAH2B, PVALEF, ZNF708, TBC1D20, PRSS53, TAF3, TMEM117, LMBR1L, ENDOV, C6orf52,
SS18, CFDP1, NANS, NFKBID, CCDC112, WAC, STMN3, POLR3F, CHTF18, VAMP8, TMEM63B, GRIK4, KCNK10, BRD8, GFRA1, BARHL2, SNX25, PTTG1IP, UBE2W, EVI5, VPS35, NPHP3, CRYBG2, HNRNPU, LATS1,
ERAL1, CARD10, KCNB1, NDUFC2-KCTD14, RAB5B, PANK4, MX1, TMEM240, BRWD3, NDUFS6, SERTAD2, TFCP2, CFAP97D1, DNAJC18, DRC5, ESYT3, ROBO1, EXTL3, SDAD1, RNF212, GTF2A1, RPS8, ZNF44, KRT78, MAP2K4,
PLXNC1, CLDN4, YEATS2, PAXX, ZNF460, CRLF1, SYPL2, PPP2R3C, NEK8, CCDC124, KDM1B, KHDC1, STIP1, AIMP2, CXCL11, METTL9, TFEB, FAN1, RTL10, EIF4G1, SLC6A4, ATG2B, PPP1R37, KTN1, HIVEP2,
CTNND1, IER3, TTC13, EPN3, SPATS2L, PPM1N, ACRBP, CHP1, TNFRSF12A, PPA2, EEF1B2, GALNT4, NPAT, OR9G1, NSMCE2, PAPPA2, ZNF653, GAN, ZSWIM8, ERCC2, ZNF283, KMT2D, NYAP1, CUL4B, NECAP1,
PLOD1, TCF25, MROH6, EIF4EBP2, RAPGEF5, OSBPL8, CASP10, ZNF654, SKAP2, PIGF, KICS2, SEC11A, CLN8, CATSPERG, ATP5F1EP2, EMC3, PRR7, USH1C, NCK1, FAM185A, ZNF7, PIGO, CLDN5, DUSP28, CCP110,
ATAT1, C22orf46P, MYOM2, PACC1, TUBG1, KATNB1, KCNK2, TTBK1, ATAD3B, CKLF, TMEM234, FUS, MFF, GREB1L, ITGAM, MAP2K2, ZNF630, APOO, MRPL44, CTNND2, SLITRK4, PCBD1, GALNT18, ALOXE3, IER5L,
TLK2, ATMIN, PLEKHA6, ZNF282, PRDM2, VPS4A, GPC1, ANKRD44, BTG4, FBXO42, XRCC1, NDEL1, ATP2A2, TRAJ7, TNFSF9, COX8A, BAHD1, PRELID2, SLC7A6OS, NBPF19, AQP4, FRA10AC1, FOXE3, OSBP2, ANO1,
NUTF2, MDK, TMCO4, DBN1, KTI12, ADPRH, UNC79, AFG1L, NOL12, SPAST, CALCOCO1, LRP8, PAQR6, ZBTB41, TUSC1, IL7R, GALNT11, MCM9, TRAJ23, PRPF3, RBM19, CHST14, RYR3, PTPMT1, NEK2,
PCDHA12, TTLL4, INIP, PSORS1C2, MZT2B, ZNF277, ABHD12, NUP133, TTC21B, ENPP1, LPCAT3, S100A10, SLF2, RASAL1, CNOT8, TBL1X, PIK3R1, EEF1A1, ZMYM2, RBMX2, VWA1, CASK, DKC1, MACROH2A1, SEC22A,
ZDHHC8, TAP1, BCL9L, DGCR6L, METTL25B, GLS, ZNF385D, SIKE1, C1orf159, DYRK2, MAP1S, TFIP11, SNX9, CDK15, C5orf22, KCNH5, FGF4, SH3KBP1, FOXA1, HARBI1, TLR5, NT5E, ATP5PF, HEXB, SMIM36,
GABRR1, CD320, CCDC97, PABIR3, TCAP, ZNF470, WSB1, SNRPE, LRP2BP, NPEPL1, AKT2, VPS51, DNAI3, HADHB, MTURN, TIMCC, ENGASE, CARHSP1, ACSL3, MRPL12, TMEM52B, MAP4K4, BMP2, RFX2, SQSTM1,
TIFA, MRPL36, DGKZ, MC5R, IKZF4, IRX2, SLC60A1, TGOLN2, CDH4, CSDE1, SOCS5, EXOSC9, SWAP70, CASP4, TOX, EEF1AKMT4, FEM1A, METTL16, PPIF, FGFBP3, ASB3, PCSK2, SNAP29, IDNK, ANKRD55,
NUS1, ROCK2, GAS2L3, SOCS6, ZNF865, TRIM9, NMRAL1, MTCL1, PDLIM1, ATF7IP2, SPTBN1, MED17, PARP1, DENND2B, SRSF3, PPP1R12A, PAWR, ZC3H6, RASAL3, PROKR1, IMMT
